GO term: negative regulation of monocyte chemotactic protein-1 production
Species: Canis lupus familiaris
Database: Gene Ontology annotations
Description: Any process that stops, prevents, or reduces the frequency, rate, or extent of production of monocyte chemotactic protein-1.
Identifier: GO:0071638
Synonyms: negative regulation of CCL2 production; negative regulation of MCP-1 production
Parent terms: is a negative regulation of chemokine production; is a regulation of monocyte chemotactic protein-1 production
Regulates: negatively regulates monocyte chemotactic protein-1 production
Aspect: biological process
Evidence codes: IEA electronic annotation

Genes annotated directly (3):
- SOCS5 (suppressor of cytokine signaling 5): involved in, IEA
- NR1H4 (nuclear receptor subfamily 1 group H member 4): involved in, IEA
- C1QTNF3 (C1q and TNF related 3): involved in, IEA
